# Marfan syndrome

Organism: Homo sapiens
Source: DISEASES (Jensen lab), knowledge channel; confidence from 1 to 5

A connective tissue disease that is characterized by tall stature, elongated extremities, mitral valve prolapse, aortic dilatation, aortic dissection, and subluxation of the lens.

Genes annotated directly (1):
- FBN1 (fibrillin 1): confidence 5, MedlinePlus

Further genes annotated to more specific terms (5):
TGFB2, SMAD3, TGFBR1, TGFB3, TGFBR2

Identifier: DOID:14323
Synonyms: Marfan's syndrome; Marfans syndrome; Marfan syndrome, type I; MFS; MFS1
Parent terms: is a bone development disease; is a congenital heart disease; is a syndrome; is a aortic disease; is a eye disease; is a genetic disease; is a Multiple Abnormalities
Child terms with annotated genes: Loeys-Dietz syndrome (5)
